Relations of Homo sapiens TFEB in curated interaction databases, through Pathway Commons

TFEB interacts with AK6 (IntAct) [PMID 28514442]; ANXA2 (BioGRID) [PMID 33414451]; APEX1 (BIND) [PMID 15674341]; ATF2 (BIND) [PMID 15546613]; ATG16L1 (BioGRID) [PMID 37689310]; ATP5PF (IntAct/BioGRID) [PMID 26496610]; BAG2 (IntAct/BioGRID) [PMID 26496610]; CFTR (IntAct) [PMID 35156780]; CTNNB1 (BIND) [PMID 15735679]; DDA1 (BioGRID) [PMID 37689310]; DDX5 (BIND) [PMID 15660129]; E2F1 (BIND) [PMID 11799066, 11799067]; E2F4 (BIND) [PMID 11799066, 11799067, 15525513, 15782160]; EML4 (IntAct/BioGRID) [PMID 26496610]; EP300 (BIND) [PMID 11314031]; FOXO1 (BioGRID) [PMID 36964488]; GPNMB (IntAct/BioGRID) [PMID 28514442]; H4C1 (BIND/BioGRID) [PMID 15688035, 30804502]; H4C11 (BIND/BioGRID) [PMID 15688035, 30804502]; H4C12 (BIND/BioGRID) [PMID 15688035, 30804502]; H4C13 (BIND/BioGRID) [PMID 15688035, 30804502]; H4C14 (BIND/BioGRID) [PMID 15688035, 30804502]; H4C15 (BIND/BioGRID) [PMID 15688035, 30804502]; H4C16 (BIND/BioGRID) [PMID 15688035, 30804502]; H4C2 (BIND/BioGRID) [PMID 15688035, 30804502].
TFEB interacts with H4C3 (BIND/BioGRID) [PMID 15688035, 30804502]; H4C4 (BIND/BioGRID) [PMID 15688035, 30804502]; H4C5 (BIND/BioGRID) [PMID 15688035, 30804502]; H4C6 (BIND/BioGRID) [PMID 15688035, 30804502]; H4C8 (BIND/BioGRID) [PMID 15688035, 30804502]; H4C9 (BIND/BioGRID) [PMID 15688035, 30804502]; HDAC1 (BIND) [PMID 15674334]; HDAC5 (BioGRID) [PMID 26137861]; IFIT1 (IntAct/BioGRID) [PMID 26496610]; JUN (BIND) [PMID 15546613]; KDM5A (BIND) [PMID 15949438]; LCOR (IntAct/BioGRID) [PMID 26496610]; MAPT (IntAct/BioGRID) [PMID 26496610]; MCAT (BioGRID) [PMID 26496610]; MED1 (BIND) [PMID 15989967]; MED21 (BIND) [PMID 15989967]; MITF (BIND/IntAct/BioGRID/HPRD) [PMID 9806910, 15507434, 15716956, 26496610, 28514442, 33961781]; MT-CO2 (IntAct) [PMID 26496610]; MYC (BIND) [PMID 15856024]; NHLRC2 (BioGRID) [PMID 30397336]; PAX3 (BIND) [PMID 15688035]; PGAM4 (BioGRID) [PMID 33961781]; POLR2A (BIND) [PMID 15899964]; POLRMT (BIND) [PMID 16079853]; PPM1G (IntAct/BioGRID) [PMID 26496610].
TFEB interacts with PPP3CB (IntAct/DIP) [PMID 25720963]; RB1 (BIND) [PMID 15716956, 15949438]; RBL2 (BIND) [PMID 15525513, 15949438]; RHOBTB1 (BIND) [PMID 15949438]; RRAGA (BioGRID) [PMID 36608670]; RRAGC (BioGRID) [PMID 36608670]; SMARCA4 (BIND) [PMID 15780937]; SP1 (BIND) [PMID 11314031, 15674334]; SP3 (BIND) [PMID 11314031]; SRPK1 (IntAct/BioGRID) [PMID 23602568]; STT3A (IntAct/BioGRID) [PMID 26496610]; STUB1 (BioGRID) [PMID 28754656]; SUMO1 (IntAct) [PMID 15507434]; TAF1 (BIND) [PMID 15899964]; TAF4B (BIND) [PMID 15601843]; TAF9 (BioGRID) [PMID 28514442, 33961781]; TBC1D14 (IntAct/BioGRID) [PMID 26496610]; TFE3 (IntAct/BioGRID/HPRD) [PMID 9806910, 26496610, 28514442, 33519497, 33961781]; TFEC (IntAct/BioGRID/HPRD) [PMID 9806910, 28514442, 33961781]; TOP3B (BioGRID) [PMID 35748872]; TP53 (BIND) [PMID 15660129, 15674334, 15856012, 15989967, 16009130]; TP63 (BIND) [PMID 15856012]; TP73 (BIND) [PMID 15856012, 15893728]; TRIM16 (BioGRID) [PMID 27693506]; XPO1 (BioGRID) [PMID 26673895].
TFEB interacts with YWHAB (IntAct/BioGRID) [PMID 28514442, 33961781]; YWHAE (IntAct/BioGRID) [PMID 28514442, 33961781, 35271311, 36931259]; YWHAG (IntAct/BioGRID) [PMID 28514442, 33961781]; YWHAH (IntAct/BioGRID) [PMID 28514442, 33961781]; YWHAQ (BioGRID) [PMID 23444366, 33961781]; YWHAZ (IntAct/BioGRID) [PMID 28514442, 33961781]; ZBTB17 (BIND) [PMID 15856024, 16142238].